pancreas
Homo sapiens, Harmonizome dataset TISSUES Text-mining Tissue Protein Expression Evidence Scores

A large lobulated gland of vertebrates that secretes digestive enzymes and the hormones insulin and glucagon. (BRENDA Tissue and Enzyme Source Ontology, BTO_0000988)

Set type: tissue
Association: protein-tissue associations from automated text-mining of biomedical literature
Measurement: association by text-mining

Genes (2550):
INS, GCG, SST, CCK, IAPP, PPY, GCK, ABCC8, SLC2A2, KCNJ11, GAST, GIP, FOXM1, MEN1, NEUROG3, GRP, GAD2, HMX1, PDX1, PAX4, DPP4, CELA1, GLP1R, KRAS, CELA3B,
PRSS1, CCKAR, CHGA, SPINK1, NRAS, REG3A, NEUROD1, HNF1A, PNLIP, INSR, IRS2, NIT1, HRAS, IL1B, TCF7L2, PTF1A, PLA2G1B, LAD1, LEP, SLC30A8, AKT1, CFTR, CCKBR, UCP2, CLPS,
VIP, FFAR1, CEL, PTPRN, NKX2-2, CD4, GHRL, CASP3, PYY, HNF1B, ISL1, TCF7, MAFA, TP53, MUC1, BTC, ALB, REG1A, G6PC2, IGF1, SOD2, FOXA2, HK1, HNF4A, GIPR,
IRS1, PAX6, TNF, SMAD4, GCGR, CDKAL1, HLA-DQB1, WFS1, GP2, CPB1, SYP, CALCA, TMPRSS15, PPARG, CAT, CDH1, CTRB1, NTS, CTRB2, CTRC, ENO2, DNAH8, MUC2, PTPN3, TGFB1,
SSTR2, WARS1, MNX1, GPX1, FOXO1, NKX6-1, GPR119, GAL, HHEX, MTOR, RNASEH2A, GPX5, GPX4, AMY2A, ALPP, ALPG, ALPL, CPA6, NPY, CTSB, CAPN10, POMC, CCND1, JUN, CALM3,
CALM2, CALM1, BAX, MUC4, SYTL4, FAM3B, SEPSECS, GJD2, CDKN2A, ADCYAP1, INSM2, IGF2BP2, KRT19, KRT7, SOX17, GCKR, EGFR, SSTR5, PCSK2, TAC1, PC, IL6, HLA-DQB3, CSN1S1, MUC6,
NES, G6PC1, KRT20, FASLG, LEPR, PTK7, PCSK1, CPE, GHRH, MPO, ADCY2, EIF2AK3, NPS, GGT1, CDX2, NSF, MUC5B, STX1A, HLA-B, PARP1, TRH, GAD1, STAT3, XBP1, RAPGEF4,
GRPR, GLIS3, CA2, PCNA, CPA1, BCL2L1, ICAM1, RAB3A, PRSS3, SMUG1, SLC30A10, DDIT3, IGF2, GHSR, MTNR1B, HBA2, FOXP3, PKM, SRC, PTPN12, KCNJ8, PTH, PTPRD, PLA2G2A, CHD4,
BIRC5, ANXA5, TRAC, CRP, DECR1, MSLN, PTPN11, TXNIP, MAPK8IP1, RFX6, VEGFA, HBA1, MAF, DNTT, PKLR, SSTR1, PPARA, GLI1, ICA1, BHLHA15, MLN, HLA-DRB1, SHH, RETN, CTLA4,
HLA-C, BRCA2, AFP, NUPR1, S100P, KCNJ12, NOTCH1, VPREB1, ONECUT1, CHGB, PTGS2, CDKN1A, TSPAN8, CD44, MAFB, ERBB2, MGAM, CDK4, PNLIPRP1, GOT2, INSM1, MMP2, GPD2, SCTR, MAPK8,
HSPD1, F2RL1, SLC4A4, EIF2S1, TNFSF10, CLTRN, MMP9, NMB, IL10, HLA-DQA1, TF, FN1, STX4, MET, ATF4, RAB27A, GOT1, XIAP, CCND2, GLB1, IGF1R, REG1B, SOX9, FFAR4, NFKBIA,
FTH1, SIRT1, ERN1, NLE1, GLUD1, PRSS58, SYT7, NLRP2, FTL, RNASE2CP, BCL2L11, PRL, SREBF1, CCL2, CREB1, KLK1, SLC2A1, NDUFA5, NNT, CSH1, JAK2, OGT, ACP3, RAB3D, ATF6,
KNG1, SEL1L, PFKM, PKD1, ENSA, CSH2, CABIN1, HSPA4, VAMP2, SLC26A6, NGF, STXBP1, CELA3A, PASK, PLA2G6, RPS6KB1, PTEN, PIM3, ACE, OPTN, NOS2, ACTG1, IL2, ODC1, MLXIPL,
PRF1, FGF1, IFITM1, PKD1P6, SCG5, ACTB, GATM, MBOAT4, CASP8, KCNQ1, NAMPT, LAP3, VMP1, ATP12A, STAT1, NR5A2, ATP4A, FURIN, AKT2, CD34, TTR, ATIC, PSMA4, PSCA, SMAD2,
VAMP8, PEX6, CLDN4, STXBP3, SNAP23, STK11, CDC123, EIF4EBP1, DNASE1, RPS6, PPP4C, CXCL10, GNAS, ERAS, RNASE1, PROM1, SLC18A2, FTO, SLC39A4, CDH3, TACR1, PTHLH, THADA, LIPE, TG,
GGH, PDE3B, SBDS, STC1, BTBD10, KLKB1, CAMK1D, SYCN, HFE, HIF3A, RBPJL, GSTA4, C2CD4B, GGT2P, FOS, HLA-DQA2, FGF10, TXN, STAP2, BBS2, CASR, FGF2, PTPN22, PRKD1, HLA-A,
IFNA1, TGFBR2, GSTA2, NR3C1, SOCS1, SCG2, SYT3, RAC1, UNC13A, ST3GAL4, FOXA1, GAPDH, GSTA1, VDR, GSTA3, RAC3, CEACAM6, SSTR4, PYGM, NKX6-3, CASP9, KRT8, FBP1, CDH2, RPH3A,
DMBT1, SMO, ESR1, CDK2, SUMO4, HMOX1, ERBB3, PTPA, CNR1, FFAR2, SLC29A1, PTPN1, CD38, STK39, SCGN, IGFBP1, HIF1A, PTCH1, JAZF1, ZHX2, GATA6, IL4, IL1RN, H3-7, GSR,
GPR39, H3-3B, H3-3A, IL2RA, LTF, RBP4, CD68, CDKN1B, MIR21, GUCY2C, EPCAM, SMAD3, NCAM1, RIMS2, ARX, LYZ, DCK, SOX13, LPL, SHB, SOCS3, ELANE, CDC42, PLA2G10, NPR1,
G6PD, F3, CAMK2G, SSTR3, PGR, GH1, IL1A, TLR4, TMED6, MMP7, CGB7, RAD51, GSK3B, LCT, UCP1, CGB5, ATF3, HADH, CLDN18, BCL2, CTNNB1, KLF10, TSPO, HBEGF, P4HB,
PPCS, GPRC6A, CTSS, ITPR3, PLA2G2D, FGF21, AGT, STYX, CGB3, BCHE, CGB8, NLRP10, NKX6-2, CD79A, IGFBP3, PBX1, GNA15, PAM, MDH2, IDE, PYGB, CXCL12, AQP8, HDAC9, MMD,
TICAM2, GNA11, CP, THBS1, ADM, EXOC3L1, MDH1, HYOU1, CD86, CD40LG, ANPEP, ITGA2, CAMK2B, CHCHD2P9, PYGL, MAPK3, LGALS4, POU3F4, BACE1, RYR1, PLG, MIF, NANOG, CXCL8, RET,
CALR, PTDSS1, HSPA5, ASRGL1, PPP2CA, MADCAM1, TH, CREM, PDSS1, SYT8, FASN, FXN, CTH, CD24, SLC26A3, MDM2, PKHD1, HSP90AA1, INSRR, KCTD20, HLA-E, DLL1, HMGB1, GART, MECOM,
VAMP3, ACLY, RAP2B, LOX, RAB1B, VHL, TGFBR1, FGFR1, ONECUT3, CDK6, LTA, SAR1A, CACNA1D, ABCA1, ARF3, NUCB2, FRK, AIRE, CLCN3, DNMT1, SNED1, DYRK1B, HK2, GATA4, ADRA2A,
RPN1, CORO1C, KCNJ3, GNAQ, SI, TFF2, B2M, ACVR1C, F2, RRM2, ACE2, GPLD1, RBPJ, OGFR, EGR1, BGLAP, SOX4, SPTA1, AP3S2, ASPSCR1, MLH1, MAP2K2, SEC61A1, MSH2, AMY1C,
AMY1B, HDAC1, HAMP, AMY1A, CD40, SLC16A1, USF2, GK, SERPINB1, ANXA2, FADD, FOXP2, TRPM3, SERPINA4, BRS3, NUDT3, COG2, SYT9, CRH, FGFR2, IHH, NT5E, CCN2, ADAMTS9, DOC2B,
FST, WNT2B, CCND3, FOXA3, DLK1, TAP1, PLAU, CDKN1C, IFIH1, REG4, ERBB4, RAB3C, SCD, THY1, AVP, MAPK14, CXCL2, ERO1B, KIF12, S100A4, REN, TXNDC12, TERT, TRPM5, TYMS,
NOTCH2NLA, ZEB1, FNDC3A, IRF1, FABP2, PIDD1, TFCP2, NOTCH2, PLA2G4A, ITPR1, CUZD1, ENGASE, EXTL3, CDKN2C, BRCA1, NOCT, CXCR3, ZDHHC23, TSC2, STX2, PRDX4, DDC, RREB1, FSCN1, VIPR1,
PFKFB2, FGF7, ADIPOR2, LGALS3, NR0B2, STX3, SOX2, GRB10, GNMT, KRT18, PDYN, CD276, DNAJC3, ADIPOR1, GAMT, GPER1, CD22, NEK8, SYT1, CTSD, TIMP1, LAMP2, HSP90B1, CPN1, BCAT2,
SIRT4, SERPINE1, IER3IP1, CNOT2, RAB3B, FGFR4, CARD17P, FLT1, ALOX5, PCBD1, CCNB1, RAB27B, PTBP1, APOB, ALX3, NPTX2, USF1, ELFN2, HPGDS, AOC3, NME3, PXN, CD177, ABCG2, CALB1,
SERPINA1, ATP2A3, LGALS1, HES1, BMAL1, TP53INP1, MOCS2, RNF43, ANXA4, ITPRID2, SERPINB6, GATA5, TNS1, P2RY2, BECN1, GUSB, PCIF1, KLF11, CANX, PGRMC1, MRPS31, PDZD2, GLS2, TCF3, LDHA,
TMEM229B, KCNK16, NQO1, VGF, SELE, DNAJC5, ARNT, CARTPT, DUSP9, PROX1, PRLR, APOE, ASNS, TMEM205, CCDC116, TRPV1, ACHE, TPD52, GZMB, MLX, SLC28A1, PPIG, PCSK1N, CHEK1, SFN,
KCNMA1, AQP1, SELP, MKI67, SFXN2, CCL3, PDIA2, S100A6, IL1R1, TLR2, PTPN2, MARVELD2, MAPK11, HINT2, SUCLG2, TNS4, SNAPIN, ATP6V0A1, ADRB3, CXCL1, L1CAM, ONECUT2, VAMP1, HSD11B1, RPE,
PPP5C, NME4, GK3, CCNI2, SERPINC1, PPT1, CDKN2B, HGF, CBS, UBR1, SDF4, COL18A1, CTRL, CDK1, TRPV6, ZBED3, CPA2, HMBOX1, DIABLO, DBH, KLF4, PKD2, XDH, GPR84, BCAT1,
TRIB3, SMAD7, TLE3, SELL, NTSR1, GPC1, S100PBP, LCN2, AHR, MUC17, ATP6V1H, PPP1CB, ANO1, NFIC, CLCA2, ADAM30, NFIX, VCAM1, EDN1, CTNND1, SPEN, ANXA1, CTSE, APOC3, PCNP,
TFF1, CXADR, SLC5A5, PFKFB3, SP1, SCG3, GLI2, RPL23A, AGMO, CYP2E1, MIR217, DLX3, EXT2, VEGFC, PPP3CB, CPA5, NOS3, DNMT3B, NFIB, NMU, WT1, PTS, EIF4E, HCRT, RAPGEF3,
FZD1, UCN3, RBM15, NLRP9, NFIA, CDK5, PPP1CC, LTN1, PTPMT1, FHDC1, HMG20A, PPP6C, MLYCD, BAD, TFRC, DPEP3, PCLAF, CISH, DPYD, EZH2, MGAT4A, H2AX, CLCA4, NOS1, GIMAP5,
GJB1, SHBG, SLC30A5, BMP4, SIRT3, MAN2B1, TFPI2, SRY, CCR2, RNPC3, KIRREL2, PER2, UTS2, MYO5A, IL18, PPP3CC, MYC, AGRP, RBBP5, FGD1, ARAP1, FSCN3, PLAT, PPP2CB, MARCKS,
GLP2R, PDGFRB, RALA, RRM1, DBI, SLC2A10, B3GAT1, AKR1B1, DPEP2, RNH1, P2RX7, PER3, PPARGC1A, PNPLA2, HMGA2, SPINT3, PPY2P, FSCN2, NPHS1, PPEF1, PIK3CA, AMY2B, KLK6, SLC5A8, DPT,
TGM2, LGR5, SERPINA12, HSD11B2, CYP1A1, BCL11A, REST, PDGFB, GRB2, DDTL, ARTN, SNX19, ITGAM, SEBOX, EDNRA, WFIKKN1, NLRP3, FAM3D, TLR3, NMBR, GADD45A, OCLN, C2CD4A, RAB2A, UPRT,
TMEM11, TPO, UCP3, AURKA, AIFM1, MICA, MARVELD3, MEIS2, PLEK, MME, EEF2, CALCR, ATG7, ILDR2, CD59, H4C3, H4C2, H4C1, H4C6, H4C5, H4C4, H4C12, H4C11, H4C9, H4C8,
PRSS21, H4C15, H4C14, KDR, H4C13, DUSP19, H4C16, SPP1, DYNC1I2, XRCC6, PPARD, ABCC3, HDAC3, KCNN4, SLC19A2, MAP3K5, PPDPF, MGAT4C, KCNG1, SIRT2, TRPV5, GLS, KRT5, CXCL9, CASP7,
TBC1D10B, CLEC2B, PINX1, SLC39A5, CHMP1A, MAOA, CLCA1, CA6, ALPK3, AMBP, GNAT3, CA9, MFNG, ATP2B2, TXNRD3, SLC2A14, RAD52, GALR3, KLK3, APP, VAPA, NFAT5, FGF4, PTGIR, NGDN,
EP300, NPPA, HNF4G, SLC39A14, PPP3CA, MAPK9, DAXX, FBXW7, CCL21, A4GNT, RALB, BNIP3, ANK1, AGTR1, HSPA8, JAG1, DPP10, BMI1, SPATA21, CD99, CLEC3A, RPN2, ZNF135, RAB1A, PTPRC,
SNAI1, CDA, CD55, F8, ANXA6, HJV, DMRTA1, UBB, SLC30A1, IGHV3-66, BSG, FAM3A, GPR83, CD5, CYGB, CCR5, FAM111A, RABIF, TIMCC, WNT3A, CYP2B6, CASP2, MAZ, RB1, APLNR,
FHIT, CRYZ, A1BG, REL, TCHH, FKBP11, TNFRSF10B, CAV1, SGK1, ESR2, PDCD4, TNFRSF1A, NR2F2, IQGAP1, PLAGL1, ELP1, GNRH1, TGOLN2, FGFRL1, GPRC5A, ADAM9, APPL1, TUSC3, CREBBP, EXOC3,
GPRC5B, KPNA7, FBXL20, ALOX12, VPS26A, PSMC6, ZNF253, PREP, MIR27B, FADS1, ARHGDIA, ARHGEF10L, SRPX2, TRIM31, TREH, OLFM4, AK6, AFF2, CALB2, SKP2, ERP44, SFXN1, TNFRSF1B, PER1, PBXIP1,
IARS1, GDNF, TPCN2, PALB2, HAND2, KISS1R, EXOC2, BRSK2, SLC6A1, GHR, CLEC10A, PPP1CA, JAK1, NOX1, ARHGDIG, ATP2B3, PAH, ENTPD3, PEBP1, MYD88, CACNA1E, NME2, ITPR2, VPS13C, PSMD9,
TJP1, CTSC, IFNG, CREB3L1, APOA1, DDX53, NAPA, ABCB1, CD52, DKK3, NR0B1, FDX1, NKX2-1, ADGRV1, PDIA4, OGDH, PI3, FZD5, CPT1A, NELFCD, UNC13B, PTTG1, ATM, AEBP2, AQP5,
IL32, BACE2, CFAP410, AQP12A, DNM2, DGKB, CHPF2, SERPINB8, GIPC2, SPINT4, MTSS2, ENTPD1, CRTC2, FFAR3, ERI1, NNAT, CAPNS1, ADCY8, TGFB2, SFRP1, IL2RG, AMD1, TMPRSS9, SLC32A1, AGR2,
ABO, LDLR, LRPAP1, ABCA13, PFKL, CDC37, LRP11, ZEB2, ANP32CP, LYVE1, HHIP, KCNB2, EEF1A2, TRPA1, ZFYVE9, HPSE, MEGF6, HMGA1, CCT2, USP9X, CSN3, NPRL3, SNTB2, CLDN2, CSF2,
CSK, ILDR1, HPN, RASSF1, WNT8A, AOC2, CLDN7, RAC2, NOTCH4, CPA3, EHBP1L1, IL22RA1, ROBO1, IER3, PDIA6, SOX11, GPR55, SMARCD2, CD36, PDPK1, GRB14, CD80, SOX30, HRK, LUZP6,
ZFAND6, HEY1, IGHV3-30, CA4, ARHGDIB, BTG2, GSTP1, NPAT, COQ6, HADHA, STXBP5L, R3HDML, TRPC6, MX1, PPP1R15A, CRYZL1, TIMP2, SLC2A6, AKT3, RXRA, ELSPBP1, DPP8, ZNF480, RPE65, JAG2,
HLA-DMA, PAX2, VWF, MUC7, KCNT2, SERPINB13, GLRX, SLC2A8, PTGDS, RAG2, ARPC1A, AGER, MELK, TYMP, DNAJB1, MED29, MOCS3, GDF11, SNRNP40, DIRAS3, PDGFRA, KAT2B, CDH4, CCL4, KCNK5,
CADM1, GLUL, CYP1A2, ENTPD8, HCRTR1, HIPK3, SMPD1, MGAT5, HMGN3, PLD2, TNFSF13B, KHK, LMNA, ALDH1A1, ASS1, LGALS9C, FUOM, TCF4, MTERF2, LIPH, GPBAR1, NOTCH3, CXCR2, CXCL14, TBC1D1,
PTPN13, ABCC1, LIPA, NFE2L2, ZG16B, EPHA2, ATP2C1, TDG, BLVRB, ID1, SYT5, LCK, PRKN, KLK7, CXCR4, RIGI, ATP6AP1, FUT2, CDC25A, CD69, GSTT4, EZR, DES, STC2, GSTT1,
PARK7, DICER1, PTGER3, IGF2BP3, TPI1, SNAPC4, IRS4, SELENOS, DGUOK, MUC16, RIMS1, HTT, TTC28, RECK, MUL1, PTPRN2, NIT2, CHAD, ATP8B1, TFAM, HEXA, LRRC70, PSMD11, ZNF462, KCNT1,
VAMP5, WSB1, PFDN5, NDRG1, LSM1, SSR2, ST3GAL3, ABCC5, MPZL2, SFXN5, MAL2, KCNH5, CSMD2, SFXN3, USP11, ADAM8, ZNF415, KCNH2, TNFRSF6B, GIT2, TMEM204, CDC25C, WNT7B, NME5, MST1,
TNFRSF10C, DYM, PPM1H, PSMA5, MRPS7, KREMEN2, NANS, FUT3, NEK9, FANCG, RAD51C, ABCC4, BUB1, MIR10A, BCL2L10, VANGL1, TMSB10, B3GNT6, SLC26A2, SLC29A2, RPLP2, RHBDF1, RPL39, CEP104, NRP1,
EXOC5, MDFI, LDOC1, LIG1, JDP2, FANCC, CAMK2D, HYAL3, COL14A1, MAPK1, PLCZ1, FUT6, MAP2K3, MIR100, PRKDC, LZIC, S100A8, CBX7, NEK6, KRT23, PROK1, SLC26A5, INSIG2, RAP1B, SON,
SOS1, NKD2, P2RY6, MIR107, PMAIP1, ZBTB10, KLF16, GIPC1, PDIA5, MGMT, ANXA8, EFNA3, SLC1A7, MIR95, TNK1, IL6ST, SPHK1, BOP1, ETS1, MIR10B, CIB2, MBD1, RNF8, EML1, MVD,
RPS13, MDK, DCLK1, MIRLET7B, DUSP6, QSOX1, ZCCHC7, WNT8B, KCNA10, TRAP1, HS3ST3B1, FRAT2, XRCC3, NUAK1, ZC3H11A, MMP21, PAK4, PHLDA3, FBXW11, FANCD2, ING4, CFLAR, VEGFB, CD82, YAP1,
C1GALT1C1, FGF5, PCSK7, SLC39A6, BGN, GIPC3, RIPK1, CLK2, MIRLET7C, NAA10, SLC19A3, MED15, BIRC2, PCSK9, LANCL2, P2RY11, PPAN-P2RY11, ANP32A, TXNDC5, TOP1, ACVR1, ADGRG1, MIR212, SULF1, KCMF1,
SCAMP1, LTB4R, NOP14, ACTR1A, FEM1B, RBMS3, EEF1D, MMP14, MAPKAPK2, ACTR1B, SLC25A25, SLC25A24, DNAJA1, C19orf48P, MMP1, ATXN10, WNT6, CMTM5, CD74, ATR, EPS8, LINS1, GNAI3, KCNC2, SLC30A4,
CAVIN2, FRAT1, RPS6KA2, MYO7A, TFAP2A, MTA1, SELENOI, SPHK2, RUNDC3B, HDAC2, CDC25B, NTSR2, REM2, PRIMA1, BEND4, RNF13, YPEL1, ITGB1, SKI, CCNE1, S100A2, SDF2L1, MIR148B, CCN5, NPR3,
GPR161, ZKSCAN1, NDST1, LUM, SMPD2, SLC28A2, FUT7, MIR192, COPS5, HNRNPA2B1, FAM3C, HOXA3, C3orf52, MED19, TMPRSS4, TLE2, WNT10A, TJP2, PRDM15, BHLHE40, MAP3K7, RGS11, ATG16L2, BMP8B, TRPM8,
RASSF2, MAP3K1, WNT7A, PDE6C, NDUFC2, ZNF23, SMURF1, SNIP1, REV1, CDH17, C19orf33, TWIST1, CABP5, TELO2, MIR210, ATF2, ARID1B, CCR4, AURKB, GADD45B, MAP4, AREG, ZNF224, RGS4, MIR96,
RPL26, CAMKK2, XRCC2, CYTIP, RPL30, ATG12, ARRB1, CLDN1, WNT9B, MIR185, VANGL2, PGPEP1, TUBB, GCNT1, PSMA1, CARHSP1, ACACB, RAD50, ZC3H7A, PLD1, ZMYM5, CPXCR1, MIR17, SERPINI2, BBC3,
SUFU, MPP2, TCF19, OSR2, STAT5B, ERG28, SEMA4D, MIR146A, RUNX3, CTAGE1, HSH2D, PIM2, UFM1, EXO1, ABCC13, SIM2, GDF15, EREG, PLEKHH1, PPP2R2A, TAB1, ABCA12, PLK1, ACVR1B, GJB2,
DDRGK1, MAP1LC3B, LMX1A, EEF2K, GPR27, ZNF197, CHN2, KSR1, PLRG1, MRC2, YKT6, MAP4K1, UIMC1, CCN6, TCEA3, RAD17, SLC4A9, OMA1, XPA, ESPL1, ZNF35, DISP3, FAP, CHPF, CDCP1,
IFNAR2, GJA4, SDC2, TFIP11, CDX1, CCAR1, CHCHD3, TM7SF3, ING5, RTN1, STMN1, IDH3B, LIN28B, VDAC1, TKT, HAVCR1, CTNNAL1, DSG2, FKBP1A, UCK2, NPY2R, SYT4, CCNG1, MYO5C, NRK,
CCL25, BORA, TBC1D10A, SIM1, EVPL, IL13RA2, ZNF146, COX8A, KCNG2, RGS2, BID, CRK, UGGT2, REEP2, MIR221, EIF2A, BNIP3L, RNLS, CAPN2, ETV4, FUT1, MTMR9, ARHGEF10, UTP3, SGPP1,
USE1, NNMT, ATOH1, GNAZ, TMEM184A, LPAR1, PRKAA2, SCAMP2, ADRM1, PARPBP, HOXB7, TPX2, USP22, ENTPD6, RIOK3, PIK3C2G, FBLN2, RBM47, KCNA7, SPAG9, EIF2AK1, RPL38, PTPN6, LANCL1, ATG5,
GPR75, CREBZF, TGM1, CBX4, AHCYL2, CCNB2, CDK11A, TP53AIP1, BUB1B, SEPTIN4, CLECL1, HES5, CCN4, DKK2, SFRP4, HNRNPH1, BMP2, ETNPPL, RPS15, ATP2A2, HNRNPCL1, PIK3CG, PPIA, HDLBP, KCNAB2,
RAB26, CCNE2, B3GALNT1, RPAP2, DUSP12, TRPM2, WNT5B, STX1B, FBXO8, EDEM1, SOX18, NXPH1, OVOL1, CD48, SLC30A7, MIR22, IL24, MYLK2, PRDX1, AQP6, MFN1, S100A10, JAM3, WIPF1, DDT,
SMAD6, ENY2, PRP4K, ITGB3, USP30, RUNDC3A, TLK1, OXCT1, DBP, AHCYL1, RAB15, EIF2AK4, SLC26A11, GAN, SLC5A12, RGCC, PPP2R1A, GDI2, GPM6A, WNT2, MREG, MVP, PRSS8, KIF11, KCNK18,
BIRC3, ECH1, SPINT1, LRP6, LHX2, APLP2, MALT1, COL6A3, DNM1L, KCNA4, ABCE1, MBOAT7, STK4, APOA5, ACVR2A, KIF27, PRKD2, SMARCA4, PDE1C, TEP1, NKD1, RGS1, ZBTB34, SRPX, P3H4,
MORN1, SPRED3, SLC30A2, GSPT2, WNT3, MAP4K5, TRMT10A, SMARCC1, WDR13, LMAN1, GPD1L, NOP53, KCNA3, RPH3AL, TBX2, CD226, TNFAIP3, PFKP, NAGK, MIR190A, PHGDH, PTGR3, CCNA2, FMNL3, LCP1,
TGFB3, UMOD, RFX7, KCNK10, SALL3, MMP24, ATP5MC2, ANXA13, PTAFR, TPT1, RBM23, ATP5MC1, RHOXF2, ME3, BAG4, DUSP8, PRAMEF20, MGLL, TRPC4, MST1R, MSX2, CDC20, YY1, DUX4L4, DUX4L9,
TM4SF1, MAP1LC3A, ENDOU, SEC23A, MUC13, SYT12, MIR222, MMP10, ACKR5, MARK2, IL22, CBLN3, MCM7, EGR3, HTATIP2, DUOX2, WNT10B, SCGB1D1, DPYSL3, E2F3, CIITA, FUT5, VDAC2, NID1, PPIB,
ZBTB4, CA3, LRAT, TENT4A, AURKAIP1, KIF7, ME1, GRID2IP, NALCN, CDX4, MMP26, COL4A2, NMUR1, ABCC2, EXOC3L2, SPOCK3, NCR1, MAP3K9, RCC1, PLEC, AXL, JUND, THEM4, VASH1, LIG3,
ECT2, ARL2, DAAM2, PLP1, MOGAT3, CDC50CP, NKX2-8, PGA3, PGA4, TAGLN, NDUFB9, PDIA3, SRGN, NLRP11, HAP1, NMUR2, MIR183, CEBPB, GNE, SORT1, LDHAL6A, MCHR1, CLSTN3, GJC1, DMKN,
ADCY5, IGF2-AS, KCNK9, DKK1, BRSK1, HNRNPK, OMG, CBLN4, PIGR, TCERG1, METTL3, GRM5, WDR5, PSMD4, FOXE1, NPY4R, MC2R, BCAM, MOGAT2, EFEMP1, GDI1, GCN1, TRIM29, TAGAP, KLF7,
OSBPL5, PSMB6, C4A, EIF3F, SPO11, IL17C, CEACAM7, MOGAT1, ANXA11, BOC, RAP2A, RBM4, KPNA3, SAG, PDK2, CBLIF, ADRB1, SDC4, TIPRL, HOXA6, SYTL2, ESAM, PAF1, MED25, LDHB,
EEF1B2, CLSTN1, RALBP1, GRM8, KLRK1, CACNA1S, BLOC1S5, PTN, DUX4L8, KIF20A, DUSP1, KCNC3, PSMB1, ENPEP, PRKD3, RCL1, DUOXA2, PLK4, FERMT1, PSMA2, TFF3, RAB13, ARF6, GMDS, EPN3,
G0S2, AHCY, RELA, CAPG, PTK2B, GPR35, TCF12, MMP3, SLC17A6, PPFIBP1, CLOCK, ANKRD37, BEST1, PWP1, RGS19, NRG4, CCNI, RPS19, ENO1, IL33, BBOX1, COX5A, NOM1, ALG10, ACVRL1,
STK3, SLC17A5, AIMP1, ZNF382, FZD3, KPNA1, RORC, SERPINB10, EBI3, ATP5F1B, SORBS2, IGFBP2, SLC16A7, CACYBP, SMG1, TSPAN1, ARHGEF4, RGS3, PPOX, ZFPL1, SLC2A12, ADRB2, HS6ST2, UBQLN3, RBMS1,
PSMB2, ELAVL1, HOXC10, SIAH1, RHOBTB2, ITGB4, UGT8, DGCR2, BLK, MIR191, ETS2, PAAF1, PFKFB4, FRY, SLC10A3, SLC4A5, STAT6, REM1, GPR3, NEO1, HOMER3, ITGB8, KIF2C, EPGN, WEE1,
ZSCAN1, AANAT, ATP5MC3, NRDC, STK26, ITGB6, LRATD2, NSG2, NRGN, TMED10, ADGRE5, ZFP36L1, TNFRSF10A, EHMT2, PSMB5, NFE2L1, EDNRB, RCAN2, CHRM4, ARF5, S100G, INTU, DAGLA, VAV2, CLNS1A,
SLC22A6, RELB, PIAS4, SYT2, MBTPS1, WNT11, SLC6A7, SLC16A4, FUBP1, GSK3A, FOXQ1, CST1, ARHGEF2, NDRG4, ITGB7, KLK10, TPRG1L, ITGAV, CD164, FLT3, OAZ1, MAPT, MMEL1, QRSL1, LPAR3,
CIRBP, MPST, FRZB, MAN2A1, EPHB2, WNK4, ATP2C2, PGRMC2, PITX1, BMS1, SMAD9, FCGBP, SLC16A3, IGSF6, SDR9C7, SESN1, CSF1, F2R, CX3CR1, FKBP8, BMP10, HSD17B6, MANBA, RAB28, GCNT3,
FOXH1, E2F1, WASF3, POT1, NR4A3, UCN, XPR1, TXNDC17, RNASEH1, CAPN5, TBL3, P2RX4, ACP4, RIOX2, WNK1, COL6A1, BCO2, SLC1A5, PAK5, XPO1, HOXC9, SEC13, DNPEP, ESRP1, AATF,
MCL1, BCAR1, G3BP1, WWOX, HIC1, SPARC, RPS16, DYRK1A, CERS6, MZF1, IRX2, HTN3, AMPD2, PLS1, MICB, MT1E, RPS6KA1, PALLD, PPIF, STARD7, BIN3, TRPC7, TRPM4, SEC24B, TOM1L1,
SLC4A10, BRD4, PTPRJ, CCNG2, TNFSF13, MIR31, ST6GAL1, PIAS1, SLC46A1, PCDH19, CCAR2, PIM1, MT4, RAB40AL, ACACA, THBS2, HNRNPDL, DNMT3A, LIFR, GRHPR, HDGF, QPCT, PRKCA, SLC17A7, DLST,
SV2B, NDRG2, GSX1, CPS1, FZD8, P2RX1, GLI3, MIR211, ARHGEF1, CLDN3, THOC1, CDIPT, TRMT1, ADRA2C, SEPTIN5, GADD45GIP1, PIF1, ASAP2, PFKFB1, FOSL1, PHIP, NUMB, EIF2B5, SND1, FZD10,
IRX1, NR4A1, SENP1, GSN, MTR, WNT5A, PTPRE, ARHGAP35, EMC10, DEK, NAGA, MIB2, OXR1, COX5B, ELOVL4, CNTN5, BEST2, CFAP74, DEAF1, RRM2B, P2RX2, CNTF, HNRNPA1, HIVEP3, IGLV3-21,
MCRIP2, DYNLT3, HNRNPC, USP5, TNFRSF11B, DISP2, HSPA14, FBXW8, FXYD5, DNPH1, RPLP0, JMJD6, TPM4, SULT2A1, MBOAT2, LYN, BTD, ADGRE2, CASQ1, KRT4, CNTNAP2, GGT6, TRPC5, PRDM2, SLC15A1,
TRIM37, BCL10, EPRS1, SUN3, ENPP2, ARFIP1, CASQ2, TUBB2A, SLC4A8, GRM4, ANGPT2, ALKBH3, MIR214, NOX4, LGALS3BP, MAP2, GINS1, RFX3, ADH1A, B4GALT6, IFNL2, GGTLC1, SC5D, NGFR, FEM1C,
PDS5B, MSH4, ATP10D, PTK6, SPRY4, CDSN, CDT1, RAB8A, PAK1, S100A11, STX6, NOVA1, SIK1, GNS, HSPG2, IRAK3, ADGRL4, ECRG4, ATP2A1, SLC12A7, ARAF, GGT5, SESN2, PLCB3, RPL29,
TFG, NDUFA13, GGT7, FCRL4, PCCA, SLC7A8, TEK, RPL10, SLC2A9, DDX39A, DGAT2, MNT, E2F8, CEACAM8, TLE4, DPEP1, NKRF, CDC7, MTA2, AACS, FLT4, SERTAD1, GPT2, SOCS2, BHLHE41,
EYA2, S100A9, MYBL2, VEGFD, KL, ADAM15, PDCL2, SSR4, SPATA2, HOXB6, SCARB1, CENPE, ADA, SLC9A5, PSMA3, PHLPP1, MT1A, ARHGAP1, BMPR2, IFNB1, GH2, KAT5, BTF3, ILK, PYCARD,
RPL32, BCL2A1, DMXL2, NELL2, CASP4, PSAP, AKAP13, MKNK2, APEH, OTUB2, PBX2, SKAP2, SLC5A11, ASXL3, CDC16, ADORA3, CLN3, KIF23, SLC12A1, EGR4, CHRFAM7A, XAF1, FZD6, PAFAH1B1, PEX10
